# RNA polymerase II core binding (GO:0000993)

Organism: Saccharomyces cerevisiae
Source: YeastEnrichr library GO Molecular Function 2018
Set type: genes annotated to a Gene Ontology molecular function

Genes (16):
DST1, ELP4, RTT103, PAF1, NPL3, TFA2, ELF1, SPT5, ESS1, CTR9, PCF11, SUA7, CDC73, TFA1, CDC28, SPT4
